# wide anterior fontanel

Organism: Homo sapiens
Source: Harmonizome dataset HPO Gene-Disease Associations
Set type: phenotype
Association: gene-phenotype associations by mapping disease genes to disease phenotypes
Measurement: association by data aggregation

Enlargement of the anterior fontanelle with respect to age-dependent norms. (Human Phenotype Ontology, HP_0000260)

Genes (30):
SOX9, CRTAP, MASP1, COL1A1, KIF7, ETFA, COL11A1, ROR2, ANTXR1, DCHS1, ATP6V0A2, ADAMTS2, TSHB, SKI, PIEZO2, COL1A2, WNT5A, FAT4, SEC23A, CREBBP, P3H1, MED12, ARX, ETFB, FGFR2,
LRP2, B3GLCT, HRAS, ETFDH, FLNA

Link: http://compbio.charite.de/hpoweb/showterm?id=HP:0000260
